# Axenfeld-Rieger syndrome type 3

Organism: Mus musculus
Source: Rat Genome Database disease ontology annotations
Evidence codes: IAGP association of genotype and phenotype; ISO sequence orthology

An Axenfeld-Rieger characterized by an anteriorly displaced Schwalbe line, the presence of another ocular anomaly (hypoplasia of iris stroma, corectopia, or iridocorneal adhesions), and nonocular anomalies including maxillary hypoplasia, hypodontia, microdontia, protuberant periumbilical skin, sensorineural hearing loss, and congenital cardiac or renal anomalies syndrome that has material basis in heterozygous mutation in the FOXC1 gene on chromosome 6p25.

Genes annotated directly (3):
- Bmp4 (bone morphogenetic protein 4): IAGP from MouseDO
- Foxc1 (forkhead box C1): ISO from OMIM; ISO from ClinVar PMID:11170889
- Ift140 (intraflagellar transport 140): ISO from ClinVar PMID:25741868

Identifier: DOID:0110122
Synonyms: anterior chamber cleavage syndrome; anterior segment mesenchymal dysgenesis; Axenfeld-Rieger anomaly with cardiac defects and/or sensorineural hearing loss; RIEG3; Rieger syndrome type 3
Parent terms: is a Axenfeld-Rieger syndrome
